# Taf13 (TATA-box binding protein associated factor 13)

Organism: Mus musculus
Source: RegNetwork

Targets (4):
- Hoxd12 (homeobox D12)
- Jdp2 (Jun dimerization protein 2)
- Taf11 (TATA-box binding protein associated factor 11)
- Tbp (TATA box binding protein)
